Organism: Rattus norvegicus
Source: Gene Ontology annotations
Aspect: biological process
Evidence codes: IBA biological aspect of ancestor; IEA electronic annotation; ISO sequence orthology; ISS sequence or structural similarity

Genes annotated directly (6):
- Cd3d (CD3 delta subunit of T-cell receptor complex): involved in, ISS; IBA; ISO
- Cd3e (CD3 epsilon subunit of T-cell receptor complex): involved in, IBA
- Cd3g (CD3 gamma subunit of T-cell receptor complex): involved in, IBA
- Nfatc3 (nuclear factor of activated T-cells 3): involved in, ISS; ISO
- Shh (sonic hedgehog signaling molecule): involved in, ISS; ISO
- Zap70 (zeta chain of T cell receptor associated protein kinase 70): acts upstream of or within, ISO | involved in, IEA

Genes annotated directly: acts upstream of or within, ISO (7):
Cd1d1, Cd74, Dock2, Ptprc, RT1-DMa, Srf, Stk11

GO term: positive thymic T cell selection
The process of sparing immature T cells in the thymus which react with self-MHC protein complexes with low affinity levels from apoptotic death.
Identifier: GO:0045059
Synonyms: positive thymic T lymphocyte selection; positive thymic T-cell selection; positive thymic T-lymphocyte selection
Parent terms: is a positive T cell selection; is a thymic T cell selection
